Pathway: PID_CERAMIDE_PATHWAY
Species: Rattus norvegicus
Database: MSigDB C2, Enrichment Map gene sets
Note: members projected from human orthologs

Genes (42):
- Aifm1 (apoptosis inducing factor, mitochondria associated 1)
- Akt1 (AKT serine/threonine kinase 1)
- Asah1 (N-acylsphingosine amidohydrolase 1)
- Bad (BCL2-associated agonist of cell death)
- Bag4 (BAG cochaperone 4)
- Bax (BCL2 associated X, apoptosis regulator)
- Bcl2 (BCL2, apoptosis regulator)
- Bid (BH3 interacting domain death agonist)
- Birc3 (baculoviral IAP repeat-containing 3)
- Casp8 (caspase 8)
- Cradd (CARD and death domain containing adaptor protein)
- Ctsd (cathepsin D)
- Cycs (cytochrome c, somatic)
- Egf (epidermal growth factor)
- Eif2ak2 (eukaryotic translation initiation factor 2-alpha kinase 2)
- Fadd (Fas associated via death domain)
- Madd (MAP-kinase activating death domain)
- Map2k1 (mitogen activated protein kinase kinase 1)
- Map2k2 (mitogen activated protein kinase kinase 2)
- Map2k4 (mitogen activated protein kinase kinase 4)
- Map3k1 (mitogen-activated protein kinase kinase kinase 1)
- Mapk1 (mitogen activated protein kinase 1)
- Mapk3 (mitogen activated protein kinase 3)
- Mapk8 (mitogen-activated protein kinase 8)
- Myc (MYC proto-oncogene, bHLH transcription factor)
- Nfkb1 (nuclear factor kappa B subunit 1)
- Nfkbia (NFKB inhibitor alpha)
- Pawr (pro-apoptotic WT1 regulator)
- Pdgfa (platelet derived growth factor subunit A)
- Prkcd (protein kinase C, delta)
- Prkcz (protein kinase C, zeta)
- Prkra (protein activator of interferon induced protein kinase EIF2AK2)
- Raf1 (Raf-1 proto-oncogene, serine/threonine kinase)
- Rela (RELA proto-oncogene, NF-kB subunit)
- Ripk1 (receptor interacting serine/threonine kinase 1)
- Smpd1 (sphingomyelin phosphodiesterase 1)
- Smpd3 (sphingomyelin phosphodiesterase 3)
- Sphk2 (sphingosine kinase 2)
- Tnf (tumor necrosis factor)
- Tnfrsf1a (TNF receptor superfamily member 1A)
- Tradd (TNFRSF1A-associated via death domain)
- Traf2 (Tnf receptor-associated factor 2)
